GO term: metabolite repair
Species: Drosophila melanogaster
Database: Gene Ontology annotations
Description: A cellular process that, through single- or multi-step enzymatic reactions, repairs useless or toxic endogenous compounds, formed as by-products of primary metabolism, by converting them into useful metabolites.
Identifier: GO:0110051
Parent terms: is a metabolic process
Child terms with annotated genes: toxic metabolite repair (1)
Aspect: biological process
Evidence codes: IBA biological aspect of ancestor; ISS sequence or structural similarity

Genes annotated directly (2):
- Naxd (NAD(P)HX dehydratase): involved in, ISS; IBA
- Naxe (NAD(P)HX epimerase): involved in, ISS

Further genes annotated to more specific terms (1):
D2hgdh
